Thrombomodulin (THBD)
Therapeutic Target Database, discontinued target

Gene: THBD
Synonyms: TM; THRM; Fetomodulin; CD141 antigen; CD141
Class: Growth factor
Function: Thrombomodulin is a specific endothelial cell receptor that forms a 1:1 stoichiometric complex with thrombin. This complex is responsible for the conversion of protein C to the activated protein C (protein Ca). Once evolved, protein Ca scissions the activated cofactors of the coagulation mechanism, factor Va and factor VIIIa, and thereby reduces the amount of thrombin generated.

Drugs by highest clinical status
Discontinued in Phase 3: Thrombomodulin (modulator)
